polycystic kidney disease
Saccharomyces cerevisiae S288C, Alliance of Genome Resources disease annotations

A cystic kidney disease that is characterized by the growth of fluid-filled cysts in the kidneys that reduces kidney function and may lead to kidney failure.

Identifier: DOID:0080322
Synonyms: polycystic kidney; polycystic kidney diseases; polycystic kidneys; polycystic renal disease; polycystic renal diseases
Parent terms: is a cystic kidney disease; is a Multiple Abnormalities
Child terms with annotated genes: autosomal recessive polycystic kidney disease (8); autosomal dominant polycystic kidney disease (7)
Evidence codes: IEA electronic annotation; ISS sequence or structural similarity

Associated genes (13):
- HOS4 (Hos4p): implicated via orthology, IEA based on Anks6 (Rno)
- PLB3 (lysophospholipase): marker via orthology, IEA based on Pla2g4a (Rno)
- PLB2 (lysophospholipase): marker via orthology, IEA based on Pla2g4a (Rno)
- VPS30 (beclin 1): marker via orthology, IEA based on Becn1 (Rno)
- IFA38 (ketoreductase): implicated, ISS based on HSD17B12 (Hsa) PMID:25860149
- PLB1 (lysophospholipase): marker via orthology, IEA based on Pla2g4a (Rno)
- SOD1 (superoxide dismutase SOD1): marker via orthology, IEA based on Sod1 (Rno)
- SPO1 (putative carboxylic ester hydrolase): marker via orthology, IEA based on Pla2g4a (Rno)
- HDA1 (histone deacetylase HDA1): implicated via orthology, IEA based on Hdac6 (Rno)
- TOR1 (phosphatidylinositol kinase-related protein kinase TOR1): marker via orthology, IEA based on Mtor (Rno)
- ROT2 (glucan 1,3-alpha-glucosidase ROT2): implicated via orthology, IEA based on GANAB (Hsa)
- HSE1 (ESCRT-0 subunit protein HSE1): implicated via orthology, IEA based on stam-1 (Cel)
- TOR2 (phosphatidylinositol kinase-related protein kinase TOR2): marker via orthology, IEA based on Mtor (Rno)

Further genes annotated to more specific terms (10):
ALG5 ALG9 AQY1 BOR1 ERV1 MIH1 SCH9 SCJ1 YLL053C YPK3
